Organism: Mus musculus
Source: Rat Genome Database disease ontology annotations
Evidence codes: IAGP association of genotype and phenotype; ISO sequence orthology

Genes annotated directly (2):
- Ercc1 (excision repair cross-complementing rodent repair deficiency, complementation group 1): IAGP from MouseDO
- Ercc4 (excision repair cross-complementing rodent repair deficiency, complementation group 4): ISO from CTD; ISO from OMIM; ISO from ClinVar PMID:17183314

Disease: XFE progeroid syndrome
A progeroid syndrome that is characterized by aged bird-like facies, lack of subcutaneous fat, dwarfism, cachexia and microcephaly and that has material basis in homozygous mutation in the ERCC4 gene on chromosome 16p13.
Identifier: DOID:0060590
Synonyms: XFEPS; XPF-ERCC1 Progeroid Syndrome
Parent terms: is a xeroderma pigmentosum; is a autosomal recessive disease; is a progeroid syndrome; is a Cockayne syndrome
